Endothelial cell, Central nervous system
Mus musculus, CellMarker 2.0

Cell Ontology: CL:0000115
Papers: A spatial and cellular distribution of rabies virus infection in the mouse brain revealed by fMOST and single-cell RNA sequencing. Clinical and translational medicine 2022 (PMID 35051311)
Tissue: Central nervous system
Condition: normal

Marker genes (1):
- Cldn5 (claudin 5): experiment (PMID 35051311)
